Organism: Homo sapiens
Source: DGIdb

Targets (35):
- KRTAP10-4 (keratin associated protein 10-4): PharmGKB
- CYP3A5 (cytochrome P450 family 3 subfamily A member 5): DTC
- CYP2B6 (cytochrome P450 family 2 subfamily B member 6): DTC
- NOC3L (NOC3 like DNA replication regulator): PharmGKB
- CDH15 (cadherin 15): PharmGKB
- ZDHHC3 (zDHHC palmitoyltransferase 3): PharmGKB
- B4GALT2 (beta-1,4-galactosyltransferase 2): PharmGKB
- MYOM2 (myomesin 2): PharmGKB
- ECHS1 (enoyl-CoA hydratase, short chain 1): PharmGKB
- CYP2D6 (cytochrome P450 family 2 subfamily D member 6 (gene/pseudogene)): DTC
- FMO3 (flavin containing dimethylaniline monoxygenase 3): PharmGKB
- P2RY12 (purinergic receptor P2Y12): TEND, TTD, TdgClinicalTrial
- AGAP3 (ArfGAP with GTPase domain, ankyrin repeat and PH domain 3): PharmGKB
- MIR6076 (microRNA 6076): PharmGKB
- HEMK2 (HemK methyltransferase 2, ETF1 glutamine and histone H4 lysine): PharmGKB
- SLC14A2 (solute carrier family 14 member 2): PharmGKB
- APBB1IP (amyloid beta precursor protein binding family B member 1 interacting protein): PharmGKB
- CYP2C9 (cytochrome P450 family 2 subfamily C member 9): DTC
- PTGS1 (prostaglandin-endoperoxide synthase 1): PharmGKB
- TSPEAR (thrombospondin type laminin G domain and EAR repeats): PharmGKB
- CYP2C19 (cytochrome P450 family 2 subfamily C member 19): DTC, FDA
- CYP2C18 (cytochrome P450 family 2 subfamily C member 18): PharmGKB
- WDR24 (WD repeat domain 24): PharmGKB
- CYP1A2 (cytochrome P450 family 1 subfamily A member 2): DTC
- CES1P1 (carboxylesterase 1 pseudogene 1): PharmGKB
- EFR3A (EFR3 homolog A): PharmGKB
- F2R (coagulation factor II thrombin receptor): PharmGKB
- CDH13 (cadherin 13): PharmGKB
- NECAB1 (N-terminal EF-hand calcium binding protein 1): PharmGKB
- JMJD8 (jumonji domain containing 8): PharmGKB
- ABCA1 (ATP binding cassette subfamily A member 1): PharmGKB
- ATP10A (ATPase phospholipid transporting 10A (putative)): PharmGKB
- CYP3A4 (cytochrome P450 family 3 subfamily A member 4): DTC
- F13A1 (coagulation factor XIII A chain): PharmGKB
- CD80 (CD80 molecule): PharmGKB

Compound: CLOPIDOGREL
